PMC8435701-mmc3.xlsx-Supplementary Table 2-Supplementary Table 2 Down-regulated DEGs In MRC5 Cells Treated With CM From 4-OHT-treated Vs Control ATIIER KRASV12 Cells
Homo sapiens, Enrichr library Rummagene signatures

Study: PMC8435701
Set type: gene sets mined from supplementary tables of open-access papers
Resource: https://rummagene.com/

Labelled down (477):
PIMREG, MAD2L1, TFPI2, HELLS, CREB3L1, EIF3B, HJURP, SERPINB7, SCARA3, DTL, MYDGF, DKK1, EBNA1BP2, AHNAK2, DDX21, ZYX, FEN1, GCN1, BUB1, PRPS1, PTTG1, SH2D5, HSPA9, CIT, AOX1,
HNRNPDL, LIG1, KNSTRN, MT1X, SMC4, ASAP1, PKM, SREBF1, RACGAP1, SYTL2, HNRNPD, SLC25A22, KIF4B, TMEM158, DKK3, TICRR, RANBP1, SERPINE1, CTNNAL1, S100A10, KCNMA1, DOCK7, CENPM, SAMD4A, TROAP,
POLD2, NUP188, ECT2, SMC2, VIM, RBMX, ZMIZ2, CORO1C, NIN, EMP3, CIP2A, MCM2, TLN1, LGALS1, DHFR, TNFRSF12A, ANXA2, UACA, FUS, UGGT1, RNF115, NAV2, EWSR1, TRIP13, LMNA,
DNMT1, CKAP2, POC1A, IQGAP3, EZR, NSD2, PLEC, DRAP1, TIMP2, EZH2, KIF11, PABPC4, MYO5A, NLRP1, BCAT1, GPC1, SPON2, SND1, DDX39A, MKI67, CDH4, ARID1A, PIEZO1, ITGA3, CEP250,
NCOR2, CENPW, TENM3, FASN, FANCD2, TRIO, DENND3, FBRS, PSME4, GLIS3, ODC1, ANXA2P2, LMNB1, CLTC, FOSL1, CD320, KIF23, PCLAF, HNRNPUL2, PEG10, CDC25C, USP24, CCT7, TRAM2, APOBEC3B,
EIF5A, RIN1, CMSS1, SFPQ, AK5, CCBE1, PTPN23, PDCD11, SLIT2, TRIM55, UTRN, CCNE2, OXTR, CDK1, NES, NCAPD2, DPF3, ZWINT, APOBEC3D, MDN1, EIF5AL1, SPC24, ATP8B1, GALNT5, MCM10,
SPAG5, CENPU, EMC1, ARHGEF28, PVR, RRM2, HNRNPA1, PLK1, CEP55, HMGA2, ITGB5, ATAD3B, PKMYT1, PAICS, RAB3B, KIF15, RGMB, PTTG2, CDK2, LDLR, SPTBN1, ANLN, SEMA3C, GTF3C1, NDC1,
MCM3, LTBP1, SON, MCM6, TIMELESS, SF3B3, MLPH, MGLL, ABHD12, CAD, KIF22, DLC1, NCAPH, HMGA1, DCBLD2, PRSS23, GALNT6, XYLT1, CCND1, MYPN, RAPGEF2, ITGA6, PIF1, MYBL2, LMO7,
ARMCX4, EMP1, TYMS, TPX2, FANCA, SEMA7A, NUDT1, HMGB2, ARHGAP22, HNRNPA1L2, H2AZ1, ATAD2, CHTF18, POLQ, DUSP6, MOK, MICAL2, DHFR2, GAS2L3, SSTR1, DIAPH3, NUF2, SPOCD1, TUBA1C, ANKRD13A,
SRM, ASF1B, LMNB2, TK1, CSPG4, ORC6, NAV3, APOBEC3G, APOBEC3F, HCFC1, FOXM1, CHAF1A, PLOD3, ABL2, CKAP2L, KIF14, BRCA1, TSPAN5, HMGN2, HMMR, TACC1, LIMA1, NCEH1, DUT, ENTPD6,
PIK3CD, GDF5, PRKCA, TNFSF4, ATAD3C, CENPE, MTHFD1, GBF1, TUBB4B, C1QBP, FXYD5, KNL1, HSPG2, GTSE1, LOXL2, DHCR24, TTK, IPO5, LRRC15, CREB3L2, NT5E, GOLGA3, GADD45A, TUBA1B, DTYMK,
ATXN2L, MRPL23, CD44, LIMD1, HTT, TAGLN2, PBK, CDC6, ILF3, KIF20B, CDC20, RECQL4, CDCA2, NUP214, MCM4, MT-ND1, SEC16A, GAS6, CPA4, MARCHF4, STMN1, SNRPA1, CLUH, HNRNPM, HNRNPA3,
CKAP5, TRHDE, ERCC6L, RRS1, MYOF, SLC29A1, UTP20, CENPA, MCM5, GGH, CDH13, DAZAP1, SLC7A1, HK2, PPP1R14B, MCM7, UHRF1, FLNC, PDCD1LG2, HNRNPA2B1, DEPDC1, HNRNPH3, EPG5, CDCA5, SKA3,
CCDC85B, PTTG3P, KIAA1217, TAF1, PFAS, FST, FJX1, MT2A, FGF5, S100A6, GINS2, LTBP2, NPM1, PLP2, E2F1, HNRNPA1L3, UBE2C, NUSAP1, HECTD1, ACAT2, WNK4, KIF20A, ZWILCH, CRIM1, AURKA,
NIBAN1, SRRT, WDR62, CDCA3, NKTR, DIAPH1, NIPAL3, EIF4G1, MYH9, AURKB, CAPN2, SHCBP1, H2AX, WNT5B, IQGAP1, DLGAP5, LOX, TAF1L, ARHGAP29, SMAD3, PYGB, ZNF469, POLE, NCAPG, TOP2A,
SFRP1, MXD3, PRDX6, KIF18B, CEACAM21, RPS2, PLAUR, EGFR, CCNA2, NME1, WDHD1, CLDN1, NUCLEOLIN, PRR12, RPL22L1, NEK2, PCNT, POLR1A, ANXA1, KPNA2, CCNB2, HERC4, EIF6, CEACAM19, CUTA,
RUVBL2, HNRNPH1, OSBPL3, NCAPG2, DOCK9, PPP1R15A, CENPH, SLC14A1, ANKRD28, BUB1B, EPHA2, NDC80, ANKRD52, POU2F2, MAP2K3, ZMIZ1, PXN, TCOF1, TACC3, SCN9A, SYNCRIP, RAMP1, CBX5, CCN1, PPRC1,
ASPM, ARHGAP33, LAMA1, PTX3, KIF4A, CCNB1, ANKRD17, MET, MTCL2, UBE2S, BUB3, TRIM25, POLE2, PEAR1, SCN8A, ZC3H13, NUP205, PRR11, CHD2, FHOD1, ESYT1, ZNF703, APOBEC3H, UAP1, PSMD2,
KIF2C, BIRC5, ESPL1, SMPD4, SACK1D, NASP, FLNA, TNS1, RBM3, COTL1, CAV1, CCT5, FANCI, ARHGDIA, MYBL1, CDCA8, SCD, INSIG1, ENO1, ATAD3A, DUSP5, AXL, VEPH1, CDKN3, USP53,
CENPF, INCENP
